# PMC10066577-mmc4.xlsx-TableS3 GeneSets-DEX noDup DOWN

Organism: Homo sapiens
Source: Enrichr library Rummagene signatures
Set type: gene sets mined from supplementary tables of open-access papers
Resource: https://rummagene.com/

Labelled down (144):
- IFITM1 (interferon induced transmembrane protein 1)
- GBP3 (guanylate binding protein 3)
- FPR1 (formyl peptide receptor 1)
- MT1X (metallothionein 1X)
- CD24 (CD24 molecule)
- NT5C3A (5'-nucleotidase, cytosolic IIIA)
- OASL (2'-5'-oligoadenylate synthetase like)
- CFH (complement factor H)
- SELENOP (selenoprotein P)
- SLC39A8 (solute carrier family 39 member 8)
- NCF1C (neutrophil cytosolic factor 1C (pseudogene))
- CD80 (CD80 molecule)
- MS4A4A (membrane spanning 4-domains A4A)
- SLCO2B1 (solute carrier organic anion transporter family member 2B1)
- CCL3L1 (C-C motif chemokine ligand 3 like 1)
- BIRC3 (baculoviral IAP repeat containing 3)
- THBS1 (thrombospondin 1)
- RGL1 (ral guanine nucleotide dissociation stimulator like 1)
- ZBTB16 (zinc finger and BTB domain containing 16)
- GBP1 (guanylate binding protein 1)
- LAD1 (ladinin 1)
- ALOX15B (arachidonate 15-lipoxygenase type B)
- MAFB (MAF bZIP transcription factor B)
- CD14 (CD14 molecule)
- IFITM2 (interferon induced transmembrane protein 2)
- MS4A7 (membrane spanning 4-domains A7)
- FCGR2A (Fc gamma receptor IIa)
- FILIP1L (filamin A interacting protein 1 like)
- CCL26 (C-C motif chemokine ligand 26)
- TPST1 (tyrosylprotein sulfotransferase 1)
- C1QB (complement C1q B chain)
- GPR183 (G protein-coupled receptor 183)
- CCL5 (C-C motif chemokine ligand 5)
- GLDN (gliomedin)
- CD38 (CD38 molecule)
- SLC1A3 (solute carrier family 1 member 3)
- IFI27L2 (interferon alpha inducible protein 27 like 2)
- TSC22D3 (TSC22 domain family member 3)
- IFIT1 (interferon induced protein with tetratricopeptide repeats 1)
- MS4A6A (membrane spanning 4-domains A6A)
- CFB (complement factor B)
- MTMR11 (myotubularin related protein 11)
- IFIT3 (interferon induced protein with tetratricopeptide repeats 3)
- IFIT2 (interferon induced protein with tetratricopeptide repeats 2)
- CXCL10 (C-X-C motif chemokine ligand 10)
- GIMAP7 (GTPase, IMAP family member 7)
- CTSC (cathepsin C)
- SAP30 (Sin3A associated protein 30)
- IDO1 (indoleamine 2,3-dioxygenase 1)
- CCL15 (C-C motif chemokine ligand 15)
- C1QTNF1 (C1q and TNF related 1)
- C1QC (complement C1q C chain)
- IRS2 (insulin receptor substrate 2)
- MMP19 (matrix metallopeptidase 19)
- FCGR2B (Fc gamma receptor IIb)
- MERTK (MER proto-oncogene, tyrosine kinase)
- MT2A (metallothionein 2A)
- FCGR2C (Fc gamma receptor IIc (gene/pseudogene))
- MS4A4E (membrane spanning 4-domains A4E)
- CCL3 (C-C motif chemokine ligand 3)
- TFPI (tissue factor pathway inhibitor)
- SEMA4A (semaphorin 4A)
- PDK4 (pyruvate dehydrogenase kinase 4)
- F13A1 (coagulation factor XIII A chain)
- CXCR4 (C-X-C motif chemokine receptor 4)
- IL7R (interleukin 7 receptor)
- MCOLN2 (mucolipin TRP cation channel 2)
- PMP22 (peripheral myelin protein 22)
- ADORA3 (adenosine A3 receptor)
- IL1B (interleukin 1 beta)
- NEURL3 (neuralized E3 ubiquitin protein ligase 3)
- XAF1 (XIAP associated factor 1)
- KLF9 (KLF transcription factor 9)
- OLFML2B (olfactomedin like 2B)
- IRF7 (interferon regulatory factor 7)
- LGMN (legumain)
- CCL23 (C-C motif chemokine ligand 23)
- PIK3IP1 (phosphoinositide-3-kinase interacting protein 1)
- STAT1 (signal transducer and activator of transcription 1)
- FAH (fumarylacetoacetate hydrolase)
- IFI27 (interferon alpha inducible protein 27)
- BTG1 (BTG anti-proliferation factor 1)
- TBXAS1 (thromboxane A synthase 1)
- MFGE8 (milk fat globule EGF and factor V/VIII domain containing)
- NCF1 (neutrophil cytosolic factor 1)
- MX2 (MX dynamin like GTPase 2)
- SH3PXD2B (SH3 and PX domains 2B)
- ISG15 (ISG15 ubiquitin like modifier)
- RGS1 (regulator of G protein signaling 1)
- ETS2 (ETS proto-oncogene 2, transcription factor)
- IFIH1 (interferon induced with helicase C domain 1)
- AP2A2 (adaptor related protein complex 2 subunit alpha 2)
- AIF1 (allograft inflammatory factor 1)
- IFITM3 (interferon induced transmembrane protein 3)
- S100A8 (S100 calcium binding protein A8)
- MS4A6E (membrane spanning 4-domains A6E)
- DDIT4 (DNA damage inducible transcript 4)
- EPB41L3 (erythrocyte membrane protein band 4.1 like 3)
- LY6E (lymphocyte antigen 6 family member E)
- C1QA (complement C1q A chain)
- CYP27B1 (cytochrome P450 family 27 subfamily B member 1)
- PLTP (phospholipid transfer protein)
- CCL2 (C-C motif chemokine ligand 2)
- NUP62 (nucleoporin 62)
- CCL3L3 (C-C motif chemokine ligand 3 like 3)
- SOD2 (superoxide dismutase 2)
- IFI27L1 (interferon alpha inducible protein 27 like 1)
- LYSMD2 (LysM domain containing 2)
- IFI44L (interferon induced protein 44 like)
- CRISPLD2 (cysteine rich secretory protein LCCL domain containing 2)
- HLA-DOA (major histocompatibility complex, class II, DO alpha)
- IFIT1B (interferon induced protein with tetratricopeptide repeats 1B)
- TNFAIP3 (TNF alpha induced protein 3)
- OAS1 (2'-5'-oligoadenylate synthetase 1)
- RNASE1 (ribonuclease A family member 1, pancreatic)
- SINHCAF (SIN3-HDAC complex associated factor)
- SLAMF1 (signaling lymphocytic activation molecule family member 1)
- CCL18 (C-C motif chemokine ligand 18)
- IRAK3 (interleukin 1 receptor associated kinase 3)
- ENPP4 (ectonucleotide pyrophosphatase/phosphodiesterase 4)
- CXCL5 (C-X-C motif chemokine ligand 5)
- STAB1 (stabilin 1)
- TNFSF10 (TNF superfamily member 10)
- TCN2 (transcobalamin 2)
- IFI44 (interferon induced protein 44)
- ADAMDEC1 (ADAM like decysin 1)
- SPRY1 (sprouty RTK signaling antagonist 1)
- S100A9 (S100 calcium binding protein A9)
- GBP2 (guanylate binding protein 2)
- MRC1 (mannose receptor C-type 1)
- RILPL2 (Rab interacting lysosomal protein like 2)
- CEBPD (CCAAT enhancer binding protein delta)
- ISG20 (interferon stimulated exonuclease gene 20)
- NCF1B (neutrophil cytosolic factor 1B (pseudogene))
- CCL8 (C-C motif chemokine ligand 8)
- MX1 (MX dynamin like GTPase 1)
- EPSTI1 (epithelial stromal interaction 1)
- SLC16A10 (solute carrier family 16 member 10)
- RSAD2 (radical S-adenosyl methionine domain containing 2)
- CXCL6 (C-X-C motif chemokine ligand 6)
- MYO1G (myosin IG)
- EIF2AK2 (eukaryotic translation initiation factor 2 alpha kinase 2)
- CD163 (CD163 molecule)
- TNFAIP6 (TNF alpha induced protein 6)

Study: PMC10066577
